# Body Weight

Organism: Homo sapiens
Source: Harmonizome dataset dbGAP Gene-Trait Associations
Set type: trait
Association: gene-trait associations curated from genetic association studies
Measurement: genetic association by data aggregation from genome-wide association and other genetic association studies

The mass or quantity of heaviness of an individual. It is expressed by units of pounds or kilograms. (Experimental Factor Ontology, EFO_0004338)

Genes (216):
FTO, THSD7A, CCDC171, RAB28, NMUR2, TENT4B, KAZN, SLC33A1, TMEM236, SLC35A5, FLT1, SAMSN1, MCTP2, HDAC9, WWOX, CALCR, SH2B1, CNTNAP2, BDNF-AS, CPNE4, RIT2, CHD7, FHIT, PTPRM, SEC16B,
GPR176, BPIFA3, NHS, TUT7, PKP1, CACNA2D3, GRIK1, MYO1B, DNAH6, ATXN7, TCF7L1, ASIC2, LGALS3, GABPB1, FGF14, TPD52L1, SPTSSB, GALNTL6, PAWR, PLEKHA5, PDE6H, MOXD1, KIF18A, VWA8, UVRAG,
SLC16A12, ARB2A, NBEA, CMYA5, PZP, ATP8A2, ITGBL1, RASSF8, BDNF, SCAPER, LRBA, SLC37A1, ARL15, THSD7B, DNAJC6, BBX, SYT1, RAB3GAP2, PRKN, SFMBT1, KCNH7, CFAP44, NR1H4, MYO3B, RBM19,
FRMD6, ADGRV1, NKAIN2, ANAPC4, PTPRD, PCAT4, GDAP1, CAPN13, CEP120, LAMA2, CTNNA3, PLCB4, RASSF6, ABCC13, GRM7, TCN1, GAD2, IFI27L1, CEP112, SLC24A2, ARHGAP15, TMEM225B, DUSP29, BICD1, LDLRAD4,
NPAS3, IRS2, TSPAN11, LPP, MLIP, MDN1, LTBP1, CYFIP2, TMEM117, SLF2, USP34, ADAMTS14, ASTN1, RGS8, TRIM24, NRP1, ROBO2, NUP93, ERC1, CDC7, KCMF1, SEMA5A, GZF1, EPS8L2, ADRA1A,
STPG4, ERBB4, KCNH1, NRIP1, WLS, MCTP1, CNTN3, DMD, PNPT1, KCNJ9, SCFD2, NRG2, EPAS1, EHF, ASAP2, THSD4, SPRN, TMEM47, ABCC5, MYRF, TDRD5, DLG2, PPP2R2C, NR5A2, ATXN1,
EXOC4, MTHFD1L, ZMIZ1, SPEF2, PLSCR2, UNC13C, IL15, BNC2, LINC-PINT, CENPM, ZNF135, TGM1, LRPPRC, CTSC, DYNC2I1, COL10A1, NT5DC1, NRG3, ATRNL1, CASP5, LHFPL6, DDO, NFIB, HSPH1, FMN2,
HELZ, CHN2, SMOC1, AKAP6, NFKB1, MYO18B, TBC1D1, GIMAP7, SHOC1, CCND3, DOCK1, LYN, DIPK1C, IL22RA2, SYN3, HDAC4, RBFOX3, PPM1H, PDHX, PPP1R37, POFUT3, TMTC1, TRPM3, GPLD1, NDUFB8P3,
DPYD, SOX2-OT, RPL23P9, BPGM, NR2C2, ADAM22, CTNNA2, NDUFAF2, CSMD1, GRID1, ELP1, WDR70, PAK5, PPP4R3B, PRKDC, TMEM81
